Organism: Drosophila melanogaster
Source: Alliance of Genome Resources disease annotations
Evidence codes: IEA electronic annotation

Associated genes (3):
- btl (breathless): marker via orthology, IEA based on FGFR3 (Hsa)
- htl (heartless): marker via orthology, IEA based on FGFR3 (Hsa)
- igl (igloo): marker via orthology, IEA based on SPA17 (Hsa)

Disease: Merkel cell carcinoma
A skin carcinoma that is characterized by the presence of a trabecular glandular architectural pattern.
Identifier: DOID:3965
Synonyms: Merkel cell cancer; Merkel cell tumor; Merkle tumors; trabecular adenocarcinoma; trabecular carcinoma
Parent terms: is a neuroendocrine carcinoma; is a skin carcinoma; is a Polyomavirus Infections; is a Tumor Virus Infections
